# YOP1

Organism: Saccharomyces cerevisiae
Source: YeastEnrichr library PPI Hubs BioGRID 2018
Set type: interaction partners of the named gene

Genes (68):
- VPS15 (ubiquitin-binding serine/threonine protein kinase VPS15)
- LNP1 (Lnp1p)
- YIF1 (protein transporter YIF1)
- SBH1 (Arf family guanine nucleotide exchange factor SBH1)
- ATG23 (Atg23p)
- BFR1 (Bfr1p)
- DHH1 (DExD/H-box ATP-dependent RNA helicase DHH1)
- SEC23 (GTPase-activating protein SEC23)
- VPS30 (beclin 1)
- GPI8 (GPI-anchor transamidase)
- YPT52 (Rab family GTPase YPT52)
- GAS3 (putative 1,3-beta-glucanosyltransferase)
- SEC24 (COPII subunit SEC24)
- ELO1 (fatty acid elongase ELO1)
- YPT7 (Rab family GTPase YPT7)
- VPS73 (putative sugar transporter)
- VPS34 (phosphatidylinositol 3-kinase VPS34)
- PAB1 (polyadenylate-binding protein)
- YHL042W (uncharacterized protein)
- TSC13 (trans-2-enoyl-CoA reductase (NADPH) TSC13)
- YET3 (Yet3p)
- NUR1 (Nur1p)
- SEC4 (Rab family GTPase SEC4)
- SSB1 (Hsp70 family ATPase SSB1)
- BSD2 (Bsd2p)
- CCR4 (CCR4-NOT core exoribonuclease subunit CCR4)
- RPN11 (proteasome regulatory particle lid subunit RPN11)
- NDC1 (Ndc1p)
- ATG9 (autophagy protein ATG9)
- SRO9 (Sro9p)
- GPI2 (phosphatidylinositol N-acetylglucosaminyltransferase)
- SLF1 (Slf1p)
- ERG25 (methylsterol monooxygenase)
- YHR140W (uncharacterized protein)
- POM152 (Pom152p)
- PUF2 (Puf2p)
- YIP1 (transporter YIP1)
- ATG14 (Atg14p)
- SSA2 (Hsp70 family chaperone SSA2)
- SSH1 (Ssh1p)
- SEY1 (dynamin-like GTPase SEY1)
- ATG8 (ubiquitin-like protein ATG8)
- POM33 (nucleoporin POM33)
- TNA1 (Tna1p)
- RTN1 (Rtn1p)
- PEX31 (peroxisome biogenesis protein)
- COS8 (Cos8p)
- POM34 (Pom34p)
- YPL264C (uncharacterized protein)
- SAM50 (SAM complex subunit SAM50)
- YPT6 (Rab family GTPase YPT6)
- ATG27 (Atg27p)
- NSG1 (Nsg1p)
- ALG11 (alpha-1,2-mannosyltransferase ALG11)
- SCS2 (phosphatidylinositol-binding protein SCS2)
- PEX30 (peroxisome biogenesis protein)
- YIL171W (pseudo)
- PEX29 (Pex29p)
- DPM1 (dolichyl-phosphate beta-D-mannosyltransferase)
- MCD4 (mannose-ethanolamine phosphotransferase MCD4)
- MAL11 (alpha-glucoside permease)
- NAB2 (mRNA-binding protein NAB2)
- COX20 (Cox20p)
- AVT4 (Avt4p)
- SAC1 (phosphatidylinositol-3-phosphatase SAC1)
- YOP1 (Yop1p)
- SSA1 (Hsp70 family ATPase SSA1)
- ATG2 (Atg2p)
